# hsa-miR-152-3p

Organism: Homo sapiens
Source: Harmonizome dataset MiRTarBase microRNA Targets
Set type: microRNA
Association: target gene-microRNA associations from low-throughput or high-throughput microRNA targeting studies
Measurement: association by data aggregation

Genes (9):
- IRS1 (insulin receptor substrate 1)
- SETDB1 (SET domain bifurcated histone lysine methyltransferase 1)
- HLA-G (major histocompatibility complex, class I, G)
- DNMT1 (DNA methyltransferase 1)
- R3HCC1L (R3H domain and coiled-coil containing 1 like)
- TGFA (transforming growth factor alpha)
- ECHS1 (enoyl-CoA hydratase, short chain 1)
- HS6ST2 (heparan sulfate 6-O-sulfotransferase 2)
- IGF1R (insulin like growth factor 1 receptor)

Link: http://mirtarbase.mbc.nctu.edu.tw/php/detail.php?mirtid=MIRT000293
